FANCI (Homo sapiens): relations recorded in curated interaction databases

FANCI interacts with AATK (IntAct/BioGRID) [PMID 35384245]; ABCE1 (BioGRID) [PMID 25659154]; ACP3 (BioGRID) [PMID 28675297]; AIFM1 (BioGRID) [PMID 33961781]; AKAP1 (BioGRID) [PMID 34079125]; AKT1 (BioGRID) [PMID 27097374, 35831314]; ANKRD55 (BioGRID) [PMID 31620119]; APBB1 (IntAct) [PMID 24284412]; APEX1 (BioGRID) [PMID 28986522]; APP (BioGRID) [PMID 21832049]; ARAF (BioGRID) [PMID 34017080]; ATM (BioGRID) [PMID 17478428]; ATR (DIP/BioGRID) [PMID 22258451, 24005329]; ATXN3 (BioGRID) [PMID 30455355]; AURKAIP1 (IntAct/BioGRID) [PMID 29568061]; AXL (IntAct/BioGRID) [PMID 35384245]; B2M (IntAct) [PMID 28169297]; BAP1 (BioGRID) [PMID 35446349]; BCL2L14 (IntAct/BioGRID) [PMID 30833792]; BET1 (IntAct/BioGRID) [PMID 29568061]; BIRC3 (BioGRID) [PMID 30948266]; BRCA1 (IntAct/BioGRID) [PMID 29656893]; BRCA2 (BioGRID) [PMID 28684355]; BRD4 (BioGRID) [PMID 32416067]; BRF2 (IntAct/BioGRID) [PMID 17353931].
FANCI interacts with C9orf78 (BioGRID) [PMID 35241646]; CAMKK2 (IntAct/BioGRID) [PMID 20562859]; CCND1 (BioGRID) [PMID 21654808]; CCNF (BioGRID) [PMID 36114006]; CDC5L (IntAct/BioGRID) [PMID 20467437]; CEP120 (IntAct/BioGRID) [PMID 26638075]; CFTR (IntAct) [PMID 36012204]; CHMP4B (BioGRID) [PMID 35831314]; CIR1 (IntAct/BioGRID) [PMID 26496610]; CIT (BioGRID) [PMID 31586073]; CLEC16A (BioGRID) [PMID 36538041]; CLEC2D (BioGRID) [PMID 33961781]; CLEC4E (BioGRID) [PMID 33961781]; CLN3 (IntAct/BioGRID) [PMID 20562859]; CRLF3 (BioGRID) [PMID 35831314]; CTDP1 (IntAct/BioGRID) [PMID 31240132]; CTDSP1 (BioGRID) [PMID 33961781]; CUL3 (IntAct/BioGRID) [PMID 21145461, 35563538]; CWC27 (BioGRID) [PMID 35831314]; DDOST (IntAct/BioGRID) [PMID 26496610]; DGCR8 (IntAct/BioGRID) [PMID 26496610]; DPP4 (BioGRID) [PMID 34709727]; DPY30 (IntAct/BioGRID) [PMID 26496610]; DUSP2 (BioGRID) [PMID 28675297]; DUSP26 (BioGRID) [PMID 28675297].
FANCI interacts with DVL2 (BioGRID) [PMID 34299191]; ECH1 (IntAct) [PMID 29426014]; EGFR (IntAct/BioGRID) [PMID 35384245]; EGLN3 (BioGRID) [PMID 26972000]; EIF2S2 (BioGRID) [PMID 35831314]; EIF2S3 (BioGRID) [PMID 35831314]; EMD (BioGRID) [PMID 23443559]; EPHA4 (IntAct/BioGRID) [PMID 35384245]; EPHB2 (IntAct/BioGRID) [PMID 35384245]; EZH2 (BioGRID) [PMID 27634302]; F2RL1 (BioGRID) [PMID 33961781]; FAAP20 (IntAct/BioGRID) [PMID 26496610]; FAM174A (BioGRID) [PMID 33961781]; FAN1 (BioGRID) [PMID 20603015, 34469738]; FANCD2 (IntAct/DIP/BioGRID/HPRD) [PMID 17460694, 18931676, 19561358, 20603015, 21719678, 22855611 and 18 more]; FANCL (BioGRID) [PMID 21775430, 24623813, 27986371, 30456385, 32092106, 32510829 and 2 more]; FANCM (BioGRID) [PMID 26625197]; FGFR1 (IntAct/BioGRID) [PMID 35384245]; FGFR2 (IntAct/BioGRID) [PMID 35384245]; FGFR3 (IntAct/BioGRID) [PMID 35384245]; FKBP5 (BioGRID) [PMID 35271311]; FLT1 (IntAct/BioGRID) [PMID 35384245]; FLT3 (IntAct/BioGRID) [PMID 35384245]; FLT4 (IntAct/BioGRID) [PMID 35384245]; FSCN1 (IntAct) [PMID 20603015].
FANCI interacts with GPR182 (BioGRID) [PMID 33961781]; GSTK1 (IntAct/BioGRID) [PMID 17353931]; GZMH (BioGRID) [PMID 33961781]; H2AX (IntAct) [PMID 31240132]; H2BC10 (BioGRID) [PMID 34079125]; H2BC4 (BioGRID) [PMID 34079125]; H2BC6 (BioGRID) [PMID 34079125]; H2BC7 (BioGRID) [PMID 34079125]; H2BC8 (BioGRID) [PMID 34079125]; H3-3A (BioGRID) [PMID 36089195]; H3-3B (BioGRID) [PMID 36089195]; H3C1 (BioGRID) [PMID 36089195]; H3C10 (BioGRID) [PMID 36089195]; H3C11 (BioGRID) [PMID 36089195]; H3C12 (BioGRID) [PMID 36089195]; H3C2 (BioGRID) [PMID 36089195]; H3C3 (BioGRID) [PMID 36089195]; H3C4 (BioGRID) [PMID 36089195]; H3C6 (BioGRID) [PMID 36089195]; H3C7 (BioGRID) [PMID 36089195]; H3C8 (BioGRID) [PMID 36089195]; HACD3 (BioGRID) [PMID 25036637]; HBS1L (BioGRID) [PMID 22863883]; HELQ (IntAct/DIP/BioGRID) [PMID 24005329]; HIF1A (BioGRID) [PMID 27320910].
FANCI interacts with HLA-B (BioGRID) [PMID 33961781]; HLA-C (BioGRID) [PMID 33961781]; HLA-DQB1 (BioGRID) [PMID 33961781]; HRAS (IntAct/BioGRID) [PMID 34591612]; IGF1R (IntAct/BioGRID) [PMID 35384245]; ILK (IntAct/BioGRID) [PMID 17353931, 23455922, 32707033]; IMPACT (IntAct/BioGRID) [PMID 26496610]; IMPDH2 (BioGRID) [PMID 26344197]; IRAK1 (IntAct/BioGRID) [PMID 32707033]; KIF20A (BioGRID) [PMID 31586073]; KLRB1 (BioGRID) [PMID 33961781]; KLRD1 (BioGRID) [PMID 33961781]; L3MBTL1 (IntAct/BioGRID) [PMID 27705803]; LAMP3 (BioGRID) [PMID 33961781]; LMBR1L (BioGRID) [PMID 31073040]; MAGED1 (IntAct/BioGRID) [PMID 17353931]; MAPK6 (IntAct/BioGRID) [PMID 26972000]; MCM2 (BioGRID) [PMID 25843623]; MCM3 (BioGRID) [PMID 25843623]; MCM5 (BioGRID) [PMID 25843623]; MGARP (BioGRID) [PMID 33961781]; MLH1 (BioGRID) [PMID 34469738]; MMS19 (BioGRID) [PMID 22678362]; MOV10 (BioGRID) [PMID 22658674]; MTDH (BioGRID) [PMID 22199357].
FANCI interacts with MTNR1B (IntAct/BioGRID) [PMID 26514267]; MYC (IntAct/BioGRID) [PMID 17353931, 29467282, 30415952, 36424410]; NEK6 (IntAct/BioGRID) [PMID 17353931]; NTRK1 (IntAct/BioGRID) [PMID 25921289, 35384245]; NTRK3 (IntAct/BioGRID) [PMID 35384245]; NUBP2 (BioGRID) [PMID 33961781]; NUP43 (BioGRID) [PMID 37689310]; NXF1 (BioGRID) [PMID 22658674]; OPALIN (BioGRID) [PMID 33961781]; P2RY6 (IntAct/BioGRID) [PMID 30833792]; P2RY8 (BioGRID) [PMID 33961781]; PAPSS1 (IntAct/BioGRID) [PMID 26496610]; PARN (BioGRID) [PMID 29395067]; PARP1 (BioGRID) [PMID 34079125]; PDCD5 (BioGRID) [PMID 35831314]; PDGFRB (IntAct/BioGRID) [PMID 35384245]; PELO (BioGRID) [PMID 17353931]; PHLPP1 (BioGRID) [PMID 27097374]; PHLPP2 (BioGRID) [PMID 27097374]; PIAS1 (BioGRID) [PMID 25557546]; PIAS4 (BioGRID) [PMID 25557546]; PIDD1 (BioGRID) [PMID 21415862]; PLEKHA4 (BioGRID) [PMID 31091453]; PLEKHA8 (IntAct/BioGRID) [PMID 26496610]; PLEKHG4 (IntAct/BioGRID) [PMID 32203420].
FANCI interacts with PMS2 (BioGRID) [PMID 34469738]; POLN (BioGRID) [PMID 19995904]; POMK (IntAct/BioGRID) [PMID 32707033]; POU5F1 (BioGRID) [PMID 26687479]; PPM1A (IntAct/BioGRID) [PMID 27880917]; PRKAB2 (IntAct/BioGRID) [PMID 20562859]; PRR3 (IntAct/BioGRID) [PMID 26496610]; PTP4A3 (IntAct/BioGRID) [PMID 17353931]; PTPRH (BioGRID) [PMID 28675297]; RAB5A (IntAct/BioGRID) [PMID 31980649]; RAB5IF (IntAct/BioGRID) [PMID 17353931]; RAD18 (BioGRID) [PMID 21355096]; RAD51 (BioGRID) [PMID 27694619]; RAD51B (DIP) [PMID 24005329]; RAD51C (DIP) [PMID 24005329]; RAD51D (DIP) [PMID 24005329]; RAMP3 (BioGRID) [PMID 33961781]; RBBP5 (BioGRID) [PMID 37689310]; REV1 (BioGRID) [PMID 26187992]; RHOF (BioGRID) [PMID 31871319]; RNF4 (BioGRID) [PMID 29180619]; RPA1 (DIP) [PMID 24005329]; RPL31 (BioGRID) [PMID 34079125]; RPS24 (BioGRID) [PMID 34079125]; RPS27 (BioGRID) [PMID 33961781].
FANCI interacts with RPS27A (DIP) [PMID 17460694]; RPS6 (IntAct/BioGRID) [PMID 29568061]; RRP1B (IntAct) [PMID 20926688]; RSF1 (BioGRID) [PMID 24800743]; RUNX3 (BioGRID) [PMID 25066130]; SDC3 (BioGRID) [PMID 28675297]; SENP6 (BioGRID) [PMID 25557546]; SEPTIN9 (BioGRID) [PMID 30975701]; SIRT7 (BioGRID) [PMID 22586326]; SLAMF1 (BioGRID) [PMID 33961781]; SLC15A3 (IntAct/BioGRID) [PMID 30833792]; SLC16A11 (IntAct) [PMID 28666119]; SLX4 (BioGRID) [PMID 37071664]; SNRNP40 (BioGRID) [PMID 37689310]; SNRNP70 (BioGRID) [PMID 29802200]; SNW1 (IntAct/BioGRID) [PMID 20467437]; SOCS6 (BioGRID) [PMID 28883622]; SPSB2 (BioGRID) [PMID 33961781]; SPSB4 (BioGRID) [PMID 33961781]; STIP1 (BioGRID) [PMID 33239621]; STXBP2 (IntAct/BioGRID) [PMID 26496610]; TBC1D32 (BioGRID) [PMID 32060556]; TGOLN2 (IntAct/BioGRID) [PMID 29568061, 35696571]; TIMM23 (IntAct/BioGRID) [PMID 26496610]; TIPARP (BioGRID) [PMID 35439318].
FANCI interacts with TMEM41B (BioGRID) [PMID 30352685]; TMEM9B (BioGRID) [PMID 33961781]; TMPRSS11B (BioGRID) [PMID 34709727]; TNFRSF1A (IntAct) [PMID 14743216]; TNFRSF1B (IntAct) [PMID 14743216]; TOP3B (BioGRID) [PMID 35748872]; TPTE (IntAct/BioGRID) [PMID 28330616]; TRIM25 (BioGRID) [PMID 29117863]; TRIM67 (BioGRID) [PMID 36215168]; TSC22D1 (IntAct) [PMID 17353931]; TYRO3 (IntAct/BioGRID) [PMID 35384245]; UBA52 (DIP) [PMID 17460694]; UBB (DIP) [PMID 17460694]; UBC (IntAct/DIP) [PMID 17460694]; UBE2T (BioGRID) [PMID 35703356]; UBL5 (BioGRID) [PMID 25862789]; UHRF2 (BioGRID) [PMID 27114453]; UNC93B1 (IntAct/BioGRID) [PMID 30833792]; UPK2 (BioGRID) [PMID 33961781]; USP1 (BioGRID) [PMID 27986371, 30456385, 32510829, 36385258]; USP36 (IntAct/BioGRID) [PMID 19615732]; VCP (BioGRID) [PMID 23383273]; VIRMA (BioGRID) [PMID 29507755]; VPS35 (BioGRID) [PMID 35831314]; VSIG4 (BioGRID) [PMID 33961781].
FANCI interacts with WDR48 (BioGRID) [PMID 21896657, 27239033, 35703356, 35831314]; XRCC2 (DIP) [PMID 24005329]; ZNF330 (BioGRID) [PMID 34079125]; ZRANB1 (BioGRID) [PMID 33853758].
FANCI is in a complex with AKT1 (CORUM) [PMID 27097374]; FANCD2 (IntAct/CORUM) [PMID 14681455, 19965384, 24773018, 27097374, 32269332]; PHLPP1 (CORUM) [PMID 27097374]; PHLPP2 (CORUM) [PMID 27097374]; USP1 (CORUM) [PMID 27097374]; WDR48 (CORUM) [PMID 27097374].